# 2,6-Pyridinedicarboxylic acid

Organism: Homo sapiens
Source: DSigDB
Evidence: text mining of abstracts

Genes named with it (1):
- EFEMP2 (EGF-like fibulin extracellular matrix protein 2): PMID 21749455, 24695474, 22837321, 20597925, 23927659
